# positive regulation of cell junction assembly

Organism: Homo sapiens
Source: Harmonizome dataset GO Biological Process Annotations 2023
Set type: biological process
Association: gene-biological process associations from curated gene annotations
Measurement: association by literature curation

Any process that activates or increases the frequency, rate or extent of cell junction assembly. (Gene Ontology, GO_1901890)

Genes (62):
- MAP4K4 (mitogen-activated protein kinase kinase kinase kinase 4)
- IRX3 (iroquois homeobox 3)
- DLG5 (discs large MAGUK scaffold protein 5)
- IL1RAP (interleukin 1 receptor accessory protein)
- NRG1 (neuregulin 1)
- SFRP1 (secreted frizzled related protein 1)
- NELL1 (neural EGFL like 1)
- LRRC4B (leucine rich repeat containing 4B)
- SYNDIG1 (synapse differentiation inducing 1)
- GPRASP3 (G protein-coupled receptor associated sorting protein family member 3)
- SRPX2 (sushi repeat containing protein X-linked 2)
- TEK (TEK receptor tyrosine kinase)
- NLGN2 (neuroligin 2)
- ROCK1 (Rho associated coiled-coil containing protein kinase 1)
- CLSTN2 (calsyntenin 2)
- SLITRK3 (SLIT and NTRK like family member 3)
- CNTNAP2 (contactin associated protein 2)
- AGT (angiotensinogen)
- CLDN3 (claudin 3)
- SLITRK2 (SLIT and NTRK like family member 2)
- FERMT2 (FERM domain containing kindlin 2)
- LIMS1 (LIM zinc finger domain containing 1)
- EPHB3 (EPH receptor B3)
- EPHB2 (EPH receptor B2)
- COL16A1 (collagen type XVI alpha 1 chain)
- NRXN1 (neurexin 1)
- CLSTN3 (calsyntenin 3)
- EPHB1 (EPH receptor B1)
- S100A10 (S100 calcium binding protein A10)
- PTPRJ (protein tyrosine phosphatase receptor type J)
- GHRL (ghrelin and obestatin prepropeptide)
- WNT7A (Wnt family member 7A)
- NPHP1 (nephrocystin 1)
- RAC1 (Rac family small GTPase 1)
- CLSTN1 (calsyntenin 1)
- EPHA2 (EPH receptor A2)
- NLGN1 (neuroligin 1)
- KDR (kinase insert domain receptor)
- SLITRK6 (SLIT and NTRK like family member 6)
- MYOC (myocilin)
- FLOT1 (flotillin 1)
- IL1RAPL1 (interleukin 1 receptor accessory protein like 1)
- THY1 (Thy-1 cell surface antigen)
- CLDN19 (claudin 19)
- SLITRK5 (SLIT and NTRK like family member 5)
- TBX5 (T-box transcription factor 5)
- PPM1F (protein phosphatase, Mg2+/Mn2+ dependent 1F)
- SLITRK4 (SLIT and NTRK like family member 4)
- BDNF (brain derived neurotrophic factor)
- VEGFA (vascular endothelial growth factor A)
- CAV1 (caveolin 1)
- ACE2 (angiotensin converting enzyme 2)
- NLGN3 (neuroligin 3)
- PTPRD (protein tyrosine phosphatase receptor type D)
- CRB3 (crumbs cell polarity complex component 3)
- NPHP4 (nephrocystin 4)
- GRID2 (glutamate ionotropic receptor delta type subunit 2)
- TSC1 (TSC complex subunit 1)
- CUX2 (cut like homeobox 2)
- ABL1 (ABL proto-oncogene 1, non-receptor tyrosine kinase)
- SLITRK1 (SLIT and NTRK like family member 1)
- CLDN5 (claudin 5)

Link: http://amigo.geneontology.org/amigo/term/GO_1901890
